Organism: Homo sapiens
Source: Harmonizome dataset Reactome Pathways 2024
Set type: pathway
Association: protein-pathway associations from curated pathways
Measurement: association by literature curation

Genes (29):
AKT3 ERBB2 RPS27A AKT1 USP8 CDC37 NRG2 NRG3 RNF41 CUL5 ERBB3 MATK NRG1 NRG4 BTC ERBIN PTPN18 UBC EREG STUB1 HBEGF AKT2 EGFR EGF UBB
PTPN12 HSP90AA1 ERBB4 UBA52

Set: Downregulation of ERBB2 signaling
Link: https://reactome.org/PathwayBrowser/#/R-HSA-8863795
